Spasticity mental retardation
Homo sapiens, Enrichr library Rare Diseases AutoRIF Gene Lists

Set type: genes associated with a disease
Resource: https://amp.pharm.mssm.edu/geneshot/

Genes (273):
PNPO, CTNNB1, PGD, ZEB2, MECP2, ITCH, LTB, COL4A5, SLC1A1, VPS4A, SLC25A22, AFG3L2, C6, HLA-B, CLN6, NT5C2, DNAJC5, SIL1, COASY, ATL1, ELP1, DLX5, PANK2, TAF2, CAPN1,
CD63, EIF3H, SEPSECS, RNASEH2C, KY, LMO1, MOCS3, HEPACAM, AZGP1, CLPP, STAM, RNASEH2A, MFSD8, KRT2, CLPB, FAS, MANBA, NR2F1, SYNE1, SLC9A6, AIFM1, PHLPP1, SLC18A3, SNAP25, CHAT,
MAK, PNP, ARX, FES, SCN1A, HGSNAT, DDHD2, FA2H, SPART, ASPA, B4GALNT1, LORICRIN, PNPLA6, CDKL5, NSDHL, WDR45, C5, MBP, ATP6AP2, RAB3GAP1, RAB3GAP2, AGPS, OTC, IRAK1, ZC4H2,
PEX7, MESD, PLA2G6, HSD17B4, GAN, TRIO, GALT, MAL, UBA5, NRCAM, BRAT1, PIGG, FOXG1, C12orf57, CLN3, ERG, SACS, MTHFR, DDX3X, PAFAH1B1, DEAF1, MARCO, SERAC1, SLC16A2, FURIN,
ALDH3A1, HARS2, NGF, PDHA1, RPS6KA3, KIF13B, BCR, POLR3B, SLC2A1, TIMM8A, CPD, ERCC2, RARB, CLN8, POLR3A, CASK, FGFR1, POLG, WWOX, UFC1, LRRC32, POMC, CYP2U1, NAGLU, ETHE1,
GAD1, DLD, OAT, DYNC1LI2, NUCLEOLIN, ANO10, CLN5, SHOX, RNASEH2B, TBC1D20, ABR, AFG2A, C2, CTSD, POLE, ADAR, HSPA5, TPP1, MOCS1, ACE, L1CAM, UFM1, IFIH1, GM2A, PDHX,
YWHAE, SPG11, GPI, SLC17A5, ARG1, COIL, KMT2B, MGA, LONP1, ATG9A, CLC, MAGI2, TREX1, MFSD2A, BRCA1, MRPL43, C19orf12, TECPR2, FRS2, HLA-A, EXOSC3, HLA-DRB1, GCSH, ERCC8, CCS,
ATM, NKX6-2, MLC1, AP4M1, HYCC1, CGA, ANGPTL6, PCCA, ATRN, MTPAP, BLM, MTM1, PTH, IRAK2, HTT, RAD21, ALDH3A2, ST14, MED23, SLC6A8, FMR1, MOCS2, MCPH1, SLC1A4, KCTD7,
TWNK, AP4B1, SAMHD1, PRKN, APRT, CYP27A1, ATR, HPRT1, TLNRD1, ATP13A2, ATRX, CD68, ST3GAL5, GJC2, QTMAN, CAD, REN, EPM2A, HUWE1, FAR1, GRN, LARS1, PALM, SUOX, AMN,
SHOX2, GCHFR, GABRA6, OPA1, RAB18, STH, ERCC6, SPTAN1, KRT10, KRT1, ECD, APTX, PCDH19, GRIN2B, SNCA, DLX2, AMT, GNPAT, KIF1A, CIC, STUB1, CRYAB, CTSF, AP4S1, SHANK3,
PPT1, PGAP1, HP, KIT, ABCD1, CBS, ELOVL4, PNKP, MED17, IKBKG, GAL, HCFC1, STXBP1, FOS, LARS2, GLDC, FLNA, GBA2, VPS53, IL16, SGSH, CLCN4, SPG7
